GeneRIF Biological Term Annotations
Organism: Homo sapiens
Source: Harmonizome
Statements describing functions of genes distilled from biomedical publications

tissuespecificity: NR3C2, TFAM
cd44stat3: CD44, STAT3
cellsfibroblasts: PTX3, TGFB1
egfrerk12: EGFR, HSPA1A, HSPBP1, SH3GL2
adhesionaggregation: CADM1, PECAM1
sitedriven: EIF4G2, TP53
hormonereceptorpositive: MKI67, PGR, PLAU, SERPINE1
phosphatedependent: PARK7, SEPSECS
egfraktcyclin: ADAM17, AKT1, CCND1, EGFR
nlrp12nlrp3dependent: CASP1, NLRP12, NLRP3
egfrerbb1: EGFR, HSP90AA2P, TLR4
apoptosisblocking: TNFRSF10A, TNFRSF10B, TNFRSF10C, TNFRSF10D, TNFSF10
monomethyltransferase: SETD7, SMYD2
proliferationcontrolling: CDK4, CDKN1B, TP53
phosphorylationacetylation: FLI1, KAT2B, PRKCD
hippihip1: CASP8, HIP1, IFT57
factor7: EP300, FGF7, IRF7
acidosisgpr4: GPR4, RAPGEF3
factortyrosine: BDNF, NTRK2
brainplasma: ABCB1, ABCG2
cdc2mediated: CDK1, CLIP1, PRDX1
esterases: ACHE, ALB, BCHE, PON1
trpv5trpv6: TRPV5, TRPV6
tissueresident: CCR7, ITGAE, MMP2, MMP9, TGFB1
moesininteracting: MSN, PDZD8
obesityreview: AHSG, NUCB2
formationdegradation: MAP1LC3A, NBR1, SQSTM1
tissuecells: HIF1A, VEGFA
cascadespi3k: MAPK1, MAPK14, MAPK3, PIK3CA, PRKCA, PTGS2
factoralfa: TNF, TNFRSF1B
